# Joubert syndrome with ocular defect

Organism: Homo sapiens
Source: GenCC gene-disease validity submissions

Genes (5):
- AHI1 (Abelson helper integration site 1): supportive (autosomal recessive, Orphanet) PMID:20301500 PMID:20615230
- CEP120 (centrosomal protein 120): supportive (autosomal recessive, Orphanet) PMID:27208211
- CEP41 (centrosomal protein 41): supportive (autosomal recessive, Orphanet) PMID:20301500 PMID:22246503
- INPP5E (inositol polyphosphate-5-phosphatase E): supportive (autosomal recessive, Orphanet) PMID:19668216 PMID:20301500
- MKS1 (MKS transition zone complex subunit 1): supportive (autosomal recessive, Orphanet) PMID:24886560

Identifier: MONDO:0016364
